# 12q14 microdeletion syndrome

Organism: Homo sapiens
Source: Orphanet rare diseases and associated genes

12q14 microdeletion syndrome is characterised by mild intellectual deficit, failure to thrive, short stature and osteopoikilosis. It has been described in four unrelated patients. The syndrome appears to be caused by a heterozygous deletion at chromosome region 12q14, which was detected in three of the four patients. The deleted region contains the LEMD3 gene: mutations in this gene have already been implicated in osteopoikilosis.

Associated genes (2):
- LEMD3 (LEM domain containing 3): role in the phenotype, PMID:17220210
- HMGA2 (high mobility group AT-hook 2): role in the phenotype, PMID:28407409

Identifier: ORPHA:94063
Parent terms: is a Osteopetrosis and related disorders; is a Partial deletion of the long arm of chromosome 12 syndrome; is a Multiple congenital anomalies/dysmorphic syndrome-intellectual disability; is a Genetic multiple congenital anomalies/dysmorphic syndrome-intellectual disability
